# histone kinase activity (GO:0035173)

Organism: Mus musculus
Source: miEAA, GO Annotations indirect mature

microRNAs (3):
- mmu-miR-297a-5p
- mmu-miR-425-5p
- mmu-miR-1903
